Organism: Mus musculus
Source: MSigDB 2026.2.Mm, GO biological process

Members (27):
Acvr1 Acvr1b Acvr2a Acvr2b Cer1 Csnk2b Dact2 Dand5 Dmrt1 Fgf10 Fgf9 Fst Fstl3 Igsf1 Inha Inhba Lefty1 Lemd3 Magi2 Men1 Mir210 Ski Smad6 Smad7 Smurf1
Synj2bp Zc3h3

Set: GOBP_REGULATION_OF_ACTIVIN_RECEPTOR_SIGNALING_PATHWAY
regulation of activin receptor signaling pathway
Exact source: GO:0032925
